cellular response to purine-containing compound
Homo sapiens, Harmonizome dataset GO Biological Process Annotations 2023

Any process that results in a change in state or activity of a cell (in terms of movement, secretion, enzyme production, gene expression, etc.) as a result of a purine-containing compound stimulus. (Gene Ontology, GO_0071415)

Link: http://amigo.geneontology.org/amigo/term/GO_0071415
Set type: biological process
Association: gene-biological process associations from curated gene annotations
Measurement: association by literature curation

Genes (10):
CACNA1S, CASQ2, CLU, GSTM2, P2RY1, P2RY6, RYR1, RYR2, RYR3, SLC8A1
